Set: GEMINI OF COILED BODIES
Species: Homo sapiens
Database: Enrichr library COMPARTMENTS Curated 2025
Set type: proteins located in a subcellular compartment
Resource: https://compartments.jensenlab.org/Search

Genes (9):
GEMIN2, GEMIN4, GEMIN6, GEMIN7, HABP4, NPAT, SMN1, SMN2, ZPR1
